Organism: Xenopus laevis
Source: Gene Ontology annotations
Aspect: biological process
Evidence codes: IEA electronic annotation

Genes annotated directly (2):
- lamtor2.L (late endosomal/lysosomal adaptor, MAPK and MTOR activator 2 L homeolog): acts upstream of or within, IEA
- lamtor2.S (late endosomal/lysosomal adaptor, MAPK and MTOR activator 2 S homeolog): acts upstream of or within, IEA

Further genes annotated to more specific terms (4):
dusp3.L, itgb1bp1.S, limch1.L, pten.L

GO term: regulation of cell-substrate junction organization
Any process that modulates the frequency, rate or extent of cell-substrate junction organization.
Identifier: GO:0150116
Parent terms: is a regulation of cellular component organization
Regulates: regulates cell-substrate junction organization
Child terms with annotated genes: regulation of cell-substrate junction assembly (4); negative regulation of cell-substrate junction organization (2)
